root nodule
Homo sapiens, Harmonizome dataset TISSUES Text-mining Tissue Protein Expression Evidence Scores

Gall-like structures on the roots of legumes that contain symbiotic nitrogen-fixing bacteria. (BRENDA Tissue and Enzyme Source Ontology, BTO_0001190)

Set type: tissue
Association: protein-tissue associations from automated text-mining of biomedical literature
Measurement: association by text-mining

Genes (612):
ATN1, AFP, SMUG1, ALPL, ALPG, ALPP, BGLAP, TG, NF1, CD34, CD68, GLUL, KRT7, RUNX2, SPP1, HMGA2, SRCIN1, ENO2, PTH, BMP2, SYP, HBA2, HBA1, GSTA4, GSTA3,
GSTA2, GSTA1, GPC3, IBSP, NIN, SP7, F8, PCNA, CD4, TP53, NCAM1, GGT1, KLK3, CALCA, TSHR, RET, KRT20, LGALS3, CHGA, POMC, TSC2, HRAS, PRTN3, CLEC2A, GGT2P,
LYZ, ALK, TGFB1, PCK2, PCK1, ASNS, ARFGEF2, MLANA, ALB, FN1, NKX2-1, NLRC3, SH2D3A, CD79A, TPO, FLNA, FAH, DSPP, MIB1, GUSB, CD5, ACP3, SPARC, SERTAD3, PIP,
MMP2, CALB2, B3GAT1, KRT5, KRT19, PTPRC, ESR1, CDH1, KRAS, CRP, ASAH1, MMP9, ACAN, NLRX1, CCND1, PGR, IL2, SST, GGN, CD44, JAZF1, NEGR1, BMP7, EGFR, GSAP,
S100A9, PGRMC1, FUT4, TIA1, PAX8, MEN1, GOT2, TSC1, F2, HPN, GOT1, ACE, ERBB2, NF2, NRAS, TRH, COL18A1, ZNF787, GNAS, AR, BMP4, IGF1, INS, CALD1, XDH,
EWSR1, CAT, TNFRSF11B, SOX9, NOTCH1, KRT8, IGSF9, TNFRSF1B, GZMB, TNF, FGF2, FOXO4, MB, G6PD, TNC, GFAP, GSTP1, THY1, PDPN, CDKN2A, PGK1, ANTXR2, PRKAR1A, FLCN, IDH2,
CRNN, NUP133, SLC5A5, COL1A1, SPRED1, ARMC5, SUZ12, IGF2, CYLD, WT1, ASPH, VWF, CDH2, CYP2B6, SHC3, MTOR, FTL, NFS1, PTHLH, MDH2, TERT, VEGFA, PTGER4, GLMN, CTNS,
SOD2, CDX2, SHISA3, FTH1, MGP, KIT, TSPO, MUC1, CD7, MET, CLEC3A, MDH1, ZNF135, GLB1, UGT1A7, NAPSA, LRCH4, MPO, UGT1A10, UGT1A8, UGT1A5, UGT1A4, SLCO1B3, NQO1, BCL6,
IFNA1, CSH1, GBA1LP, CLEC2B, CLEC10A, UGT1A9, KRT14, CSH2, LRBA, MUC5B, SETD2, PDGFRA, PSAT1, COL4A6, MSX2, EXOG, FH, HSPD1, TIMP1, PRODH, GAST, DCT, AKT1, UGT1A1, NUP85,
CYP11B1, DNAH8, MEPE, DECR1, BMP6, PTDSS1, DCN, HPGDS, JUN, PTCH1, PGM1, NMS, ATG4C, IVL, G6PC1, IRF6, SETD1A, FLNC, TIMP2, NLRP14, TMEM11, DNTT, MUC2, NOG, CFH,
NFYC, IDH1, TREH, EPHX1, MMP7, TICAM2, GPX4, MGAM, REN, MMP1, GPX1, GPX5, CD163, CLEC4D, GSTM2, ERMARD, AKAP13, CTC1, UGDH, CASP3, GSR, CTNNB1, INHA, PYCR1, PRR4,
IL6, PSMG2, PTEN, PKD2L1, PLAU, PMEL, ECM1, HSD3B1, CD19, ICAM1, MIR222, RTN4R, PKM, EPCAM, PIDD1, LVRN, GSS, HAVCR1, CSF2, FOS, TFE3, HLA-DRB1, EML4, PTGS2, CSN1S1,
GCG, CITED1, F3, MCAM, MKI67, MITF, CFD, BIRC5, HSPA4, NES, AMELX, ZNF35, PKLR, UGT1A6, ATP12A, CDKN1A, ATP4A, IFNA2, CLDN10, LOX, LYVE1, PROM1, GNRH1, PAX5, IFNB1,
MYOG, AHSG, BAX, MIOS, EDA, CYP11B2, VCAM1, AMELY, CYB5A, TYR, PLG, MUC6, PHYH, B2M, SLK, OTC, OR10J5, TINF2, SLC2A1, PHGDH, SEH1L, MYC, OR3A2, NTSR1, TNFRSF8,
CD86, PLAG1, RASSF1, PYGM, PPARG, MMP3, HOXA13, HLA-C, KRT18, SPATA22, SELE, BGN, IL4, SEBOX, PAX2, CALM3, CALM2, LSR, CALM1, KRT17, CDH11, COL1A2, NGFR, GJB6, BABAM2,
GRP, NCKAP1, BMP3, PTPN22, AKR1A1, HNF1A, TNS1, IGHV1-2, FAM167A, COL2A1, VCAN, LRP3, IL1B, PYGB, LSM7, PYGL, BCL2, FLT1, CXCR4, CRH, VPS39, FGF1, TFF3, MRPL3, CTSB,
CEACAM1, NDUFAB1, CXCL12, RMND5A, SMAD4, HLA-A, FSCN3, APP, CD74, IGFBP3, RAB8A, LRRC38, MMP13, GART, HCCS, MIR221, SCO1, SFXN3, AMBN, NBPF10, SCN10A, ZBTB25, FSCN2, NLRC5, GAPDH,
PELP1, TP63, S100A4, SAA4, SPIN3, PRG4, SRC, MDM2, YBX1, SMR3B, SEC13, PHB1, MIR100, SMAD3, LGALS1, H4C3, H4C2, H4C1, MRAP, H4C5, H4C8, H4C6, H4C4, H4C9, H4C11,
H4C12, H4C15, SLCO6A1, H4C14, H4C13, H4C16, UBE3C, SERPINB6, PNMT, SERPINB3, STEAP3, DKK1, SSTR2, UGT1A3, STAB2, MMP14, CD33, STAT3, NFIX, ODC1, CSMD1, KRT15, FLNB, MYCN, GJA1,
TFEB, SMAD7, VEGFC, STK38, ZNF384, PDGFB, ALLC, RASGRP3, EMP2, BRCA1, SDHB, AGBL4, HIF3A, PAX9, BCKDHA, SSX1, TAS1R3, TGFB3, NOD1, MLH1, PHF10, SMARCA2, CA9, HAPLN1, TGFBR2,
SLC5A8, NDUFS7, TNFSF11, F7, ATF1, PPP3R1, TCF15, CD22, ADAM15, THBS1, CLDN7, LRP5, DIRAS3, GOT1L1, SLC26A4, ITGAX, BDH1, APOLD1, S100A6, LCK, IL1A, SH2D4A, CD99, PAX1, TTR,
MED12, USB1, RPS16, PPY, AMACR, IL2RA, THBD, FUS, SPSB1, MTHFD1, SCP2, COL7A1, ETV3, TGFB2, TAC3, NT5E, GNAQ, FKBP11, MRPL58, CUX2, CHST14, RPL18, SERPINA1, AP2S1, EPHA2,
WNT1, CTSC, COMP, SMAD2, TEX11, CCK, MYOD1, ASRGL1, NONO, LARS1, KRT35, URB2, NFIC, PRPF40B, ZHX2, EDDM3A, CCL16, CLPB, ADGRV1, KRT24, ITGA2, TIMP3, CD1A, NDUFAF2, RBMS1,
PAGE5, CDK4, TAGLN2, CD80, CCN2, IHH, DUSP11, DNAAF11, GPX2, IGF1R, ANOS1, CASR, PHEX, PRL, TNFSF10, SERPINI1, TST, GDF15, HOXD12, EXT1, PHRF1, RRM1, MORF4, CCR1, C1QTNF3,
COL4A5, SS18L1, MAPK8, PSTPIP1, ANGPT1, CLDN1, GDF5, VWCE, FASLG, ANGPT2, POR, MOCS2
